Organism: Homo sapiens
Source: miEAA, miRPathDB GO Biological process mature

microRNAs (47):
hsa-miR-130b-3p, hsa-miR-17-3p, hsa-miR-3153, hsa-miR-203a-3p, hsa-miR-34b-5p, hsa-miR-30c-5p, hsa-miR-4716-3p, hsa-miR-18a-5p, hsa-miR-186-5p, hsa-miR-15a-5p, hsa-miR-21-5p, hsa-miR-30e-5p, hsa-miR-182-5p, hsa-miR-146a-5p, hsa-miR-6794-5p, hsa-miR-100-5p, hsa-miR-155-5p, hsa-miR-16-5p, hsa-miR-92a-3p, hsa-miR-106b-5p, hsa-miR-29c-3p, hsa-miR-493-3p, hsa-miR-200c-3p, hsa-miR-605-3p, hsa-miR-30a-5p,
hsa-miR-130a-3p, hsa-miR-424-5p, hsa-miR-324-5p, hsa-miR-889-3p, hsa-miR-6739-5p, hsa-miR-484, hsa-miR-744-5p, hsa-miR-34a-5p, hsa-miR-183-5p, hsa-miR-106a-5p, hsa-miR-20a-5p, hsa-miR-30d-5p, hsa-miR-29a-3p, hsa-miR-30b-5p, hsa-miR-615-3p, hsa-miR-27a-3p, hsa-miR-6733-5p, hsa-miR-17-5p, hsa-miR-195-5p, hsa-miR-15b-5p, hsa-miR-454-3p, hsa-miR-93-5p

microRNA set: protein ubiquitination
